# filamentous growth of a unicellular organism

Organism: Candida albicans SC5314
Source: Gene Ontology annotations
Aspect: biological process
Evidence codes: IMP mutant phenotype

The process in which a unicellular organism grows in a threadlike, filamentous shape.

Genes annotated directly (89):
- RIM11 (serine/threonine protein kinase): acts upstream of or within, IMP PMID:38949302
- HSH49: acts upstream of or within, IMP PMID:38980041
- SUR7 (Sur7p): acts upstream of or within, IMP PMID:38776129
- CEF1 (Cef1p): acts upstream of or within, IMP PMID:38980041
- PRP24: acts upstream of or within, IMP PMID:38980041
- LSM6 (U4/U6-U5 snRNP complex subunit): acts upstream of or within, IMP PMID:38980041
- IRE1 (bifunctional endoribonuclease/protein kinase): acts upstream of or within, IMP PMID:38949302
- BUD31 (U2 snRNP complex subunit): acts upstream of or within, IMP PMID:38980041
- PRP4: acts upstream of or within, IMP PMID:38980041
- PRP45 (mRNA splicing protein): acts upstream of or within, IMP PMID:38980041
- SLN1 (Sln1p): acts upstream of or within, IMP PMID:38949302
- PRP42 (mRNA splicing protein): acts upstream of or within, IMP PMID:38980041
- SNU66: acts upstream of or within, IMP PMID:38980041
- SOK1 (Sok1p): acts upstream of or within, IMP PMID:38949302
- OCT1: acts upstream of or within, IMP PMID:38921377
- MUD2: acts upstream of or within, IMP PMID:38980041
- NAM8: acts upstream of or within, IMP PMID:38980041
- VAM6: acts upstream of or within, IMP PMID:38755250
- PRP11: acts upstream of or within, IMP PMID:38980041
- SAK1: acts upstream of or within, IMP PMID:38949302
- TPK1 (cAMP-dependent protein kinase catalytic subunit TPK1): acts upstream of or within, IMP PMID:38949302
- INP52: acts upstream of or within, IMP PMID:38776129
- INP51 (phosphoinositide 5-phosphatase): acts upstream of or within, IMP PMID:38776129
- EXM2 (Exm2p): acts upstream of or within, IMP PMID:38980041
- RIM111: acts upstream of or within, IMP PMID:38949302
- HUB1: acts upstream of or within, IMP PMID:38980041
- SPT4: acts upstream of or within, IMP PMID:38980041
- SNP1: acts upstream of or within, IMP PMID:38980041
- CBK1 (serine/threonine protein kinase): acts upstream of or within, IMP PMID:38949302
- SMX4 (U4/U6-U5 snRNP complex subunit): acts upstream of or within, IMP PMID:38980041
- SMD1: acts upstream of or within, IMP PMID:38980041
- RAD53 (serine/threonine/tyrosine protein kinase): acts upstream of or within, IMP PMID:38949302
- SNU13: acts upstream of or within, IMP PMID:38980041
- BRR2: acts upstream of or within, IMP PMID:38980041
- SMX2: acts upstream of or within, IMP PMID:38980041
- SMD2 (mRNA splicing protein): acts upstream of or within, IMP PMID:38980041
- CKB1 (casein kinase 2 regulatory subunit): acts upstream of or within, IMP PMID:38949302
- SSU81 (osmosensor): acts upstream of or within, IMP PMID:39397919
- SNU114 (U5 snRNP GTPase): acts upstream of or within, IMP PMID:38980041
- GIN4 (protein kinase): acts upstream of or within, IMP PMID:38949302
- PRK1 (serine/threonine protein kinase): acts upstream of or within, IMP PMID:38949302
- LSM4: acts upstream of or within, IMP PMID:38980041
- SSK2 (mitogen-activated protein kinase kinase kinase): acts upstream of or within, IMP PMID:38949302
- RFA3: acts upstream of or within, IMP PMID:39126650
- ZCF26 (Zcf26p): acts upstream of or within, IMP PMID:38905306
- YHC1: acts upstream of or within, IMP PMID:38980041
- SPT5 (transcription elongation factor): acts upstream of or within, IMP PMID:38980041
- KIC1 (putative serine/threonine protein kinase): acts upstream of or within, IMP PMID:38949302
- FRK1: acts upstream of or within, IMP PMID:38949302
- LSM5: acts upstream of or within, IMP PMID:38980041
- MEC1 (protein kinase): acts upstream of or within, IMP PMID:38949302
- CLA4 (serine/threonine protein kinase): acts upstream of or within, IMP PMID:38949302
- BCK1 (mitogen-activated protein kinase kinase kinase): acts upstream of or within, IMP PMID:38949302
- RBF1 (Rbf1p): acts upstream of or within, IMP PMID:38905306
- STT4 (1-phosphatidylinositol 4-kinase): acts upstream of or within, IMP PMID:38949302
- RTK1: acts upstream of or within, IMP PMID:38949302
- NPL3 (mRNA-binding protein): acts upstream of or within, IMP PMID:38980041
- CWC25: acts upstream of or within, IMP PMID:38980041
- BUD32: acts upstream of or within, IMP PMID:38949302
- CAALFM_C103750WA (uncharacterized protein): acts upstream of or within, IMP PMID:38786671
- PBS2 (mitogen-activated protein kinase kinase): acts upstream of or within, IMP PMID:38949302
- SME1: acts upstream of or within, IMP PMID:38980041
- PRP18: acts upstream of or within, IMP PMID:38980041
- YPT72 (Rab family GTPase): acts upstream of or within, IMP PMID:38755250
- CAALFM_CR06040WA (serine/threonine protein kinase): acts upstream of or within, IMP PMID:38949302
- PRP40: acts upstream of or within, IMP PMID:38980041
- ERI1: acts upstream of or within, IMP PMID:39119676
- ZFU2 (Zfu2p): acts upstream of or within, IMP PMID:38905306
- ATG1 (serine/threonine protein kinase): acts upstream of or within, IMP PMID:38949302
- SDH8: acts upstream of or within, IMP PMID:39403939
- PRP8 (U4/U6-U5 snRNP complex subunit): acts upstream of or within, IMP PMID:38980041
- LSM7: acts upstream of or within, IMP PMID:38980041
- SMF11: acts upstream of or within, IMP PMID:39529282
- CFL1 (Cfl1p): acts upstream of or within, IMP PMID:39529282
- SMB1: acts upstream of or within, IMP PMID:38980041
- GCR3 (Gcr3p): acts upstream of or within, IMP PMID:38980041
- SNP3 (Sm-like protein): acts upstream of or within, IMP PMID:38980041
- CKB2 (casein kinase 2 regulatory subunit): acts upstream of or within, IMP PMID:38949302
- PRP19: acts upstream of or within, IMP PMID:38980041
- MSS2: acts upstream of or within, IMP PMID:38949302
- PRR2 (Prr2p): acts upstream of or within, IMP PMID:38949302
- CKA2 (casein kinase 2 catalytic subunit): acts upstream of or within, IMP PMID:38949302
- SMD3 (mRNA splicing protein): acts upstream of or within, IMP PMID:38980041
- MSL5: acts upstream of or within, IMP PMID:38980041
- VPS41 (Vps41p): acts upstream of or within, IMP PMID:38755250
- SYF1: acts upstream of or within, IMP PMID:38980041
- SYF2: acts upstream of or within, IMP PMID:38980041
- PMP3: acts upstream of or within, IMP PMID:39342747
- SWE1 (tyrosine protein kinase): acts upstream of or within, IMP PMID:38949302

Identifier: GO:0044180
Parent terms: is a filamentous growth
